FLUOXETINE HYDROCHLORIDE
Homo sapiens, DSigDB

Evidence: ChEMBL activity

Targets (1):
- CYP3A4 (cytochrome P450 family 3 subfamily A member 4): Potency 19952.6 nM
